Set: foxa1
Organism: Homo sapiens
Source: Harmonizome dataset GeneRIF Biological Term Annotations
Set type: biological term
Association: gene-biological term associations from literature-supported statements describing functions of genes
Measurement: association by literature curation
forkhead box A1. This gene encodes a member of the forkhead class of DNA-binding proteins. These hepatocyte nuclear factors are transcriptional activators for liver-specific transcripts such as albumin and transthyretin, and they also interact with chromatin. Similar family members in mice have roles in the regulation of metabolism and in the differentiation of the pancreas and liver. [provided by RefSeq, Jul 2008] (NCBI Entrez Gene Database, 3169)

Genes (40):
TMEM26, TFF3, MKI67, RPRM, HOXB13, FOXP1, CCNG2, NR3C1, CTCF, ERBB2, TOX3, FOXA2, FOXA3, IGF1, CDKN2A, HSPA1A, IFNB1, NKX2-1, AR, H3C6, LOXL2, BRCA1, KRT7, PPARG, AHR,
SOX2, IGFBP3, CA12, JUN, DIO1, HDAC7, UGT2B15, TFF1, UGT2B17, ESR1, FOXA1, ANK3, GATA3, IRF1, WNT7A
